# retinitis pigmentosa 92

Organism: Mus musculus
Source: Alliance of Genome Resources disease annotations
Evidence codes: IEA electronic annotation

A retinitis pigmentosa characterized by relatively mild disease, with onset of night blindness and vision loss in the third to sixth decades of life that has material basis in homozygous mutation in the HKDC1 gene on chromosome 10q22.

Associated genes (1):
- Hkdc1 (hexokinase domain containing 1): implicated via orthology, IEA based on HKDC1 (Hsa)

Identifier: DOID:0061107
Synonyms: RP92
Parent terms: is a autosomal recessive disease; is a retinitis pigmentosa
